cadherin binding involved in cell-cell adhesion (GO:0098641)
Mus musculus, miEAA, GO Annotations indirect mature

microRNAs (3):
- mmu-miR-124-3p
- mmu-miR-125a-5p
- mmu-miR-125b-5p
